mutation frequency: increased (bleomycin A5)
Saccharomyces cerevisiae S288C, Saccharomyces Genome Database phenotype annotations

Parent terms: is a mutation frequency: increased

Genes whose perturbation gives this phenotype (1):
- AGP2 (Agp2p): overexpression, classical genetics, increase in bleomycin-induced oxidative lesions, coupled with enhanced bleomycin uptake PMID:14871844
